microRNA set: neutral amino acid, sodium:proton antiporter activity (GO:0140893)
Species: Homo sapiens
Database: miEAA, GO Annotations indirect mature

microRNAs (31):
hsa-miR-193b-5p hsa-miR-3661 hsa-miR-6792-3p hsa-miR-30a-5p hsa-miR-6791-3p hsa-miR-6890-5p hsa-miR-4691-5p hsa-miR-4757-5p hsa-miR-6875-3p hsa-miR-660-3p hsa-miR-6829-3p hsa-miR-6878-3p hsa-miR-877-3p hsa-let-7b-5p hsa-miR-3170 hsa-miR-1281 hsa-miR-16-5p hsa-miR-6855-5p hsa-miR-4733-3p hsa-miR-492 hsa-miR-6749-3p hsa-miR-155-5p hsa-miR-631 hsa-miR-3176 hsa-miR-3922-3p
hsa-miR-124-3p hsa-miR-2116-3p hsa-miR-6744-3p hsa-miR-6881-3p hsa-miR-4778-3p hsa-miR-5193
